# Chalcone 4 hydrate

Organism: Homo sapiens
Source: Probes & Drugs

Targets (5):
- PTGS1 (prostaglandin-endoperoxide synthase 1): cellular pActivity 5.05
- PTGS2 (prostaglandin-endoperoxide synthase 2): cellular pActivity 5.05
- CXCL12 (C-X-C motif chemokine ligand 12): cellular pActivity 7.28
- ALOX5 (arachidonate 5-lipoxygenase): cellular pActivity 5.05
- CXCR4 (C-X-C motif chemokine receptor 4): cellular pActivity 7.28
